# NR2E3 (nuclear receptor subfamily 2 group E member 3)

Organism: Homo sapiens
Source: ChEA3 tissue library, other lower GI
Content: genes co-expressed with the factor in samples of this tissue

Co-expressed genes (300):
DDN, RP5-937E21.8, RP11-403I13.4, OR5BK1P, DEFB109B, RP11-303G3.6, PGBD4P3, RNY4P13, DEFB109D, RP11-382B18.5, RP11-403I13.9, ZNF705EP, RP11-84A14.6, BMS1P7, TRGV1, MRPS6P2, MOXD2P, RP11-128B16.5, CTD-2547E10.6, RP11-586K12.13, AP002884.2, PDZK1P1, AP1B1P1, HCG27, GPR79P,
CCDC196, AKR1C8, BP-2171C21.2, RP11-141C7.5, RP11-262H14.11, HMGN2P47, TMEM247, CEACAM20, NBPF5P, ANTXRLP1, TRBV27, RP11-15B24.3, VENTXP6, RP11-440I14.4, SLC25A24P1, TRGV3, AC096579.13, ENPP7P4, AC144568.4, KRT89P, AC025263.3, RBMY2TP, GS1-600G8.4, CH17-478G19.2, RP11-885B4.2,
ENPP7P3, ENPP7P7, HMGN2P28, IMPA1P1, SPTLC1P1, RP11-345F18.1, RP11-23J9.6, PKD1L3, AC010547.9, RP11-157L3.6, API5P2, RP11-50E11.2, PFN1P3, RP11-123K3.4, AC007228.8, RBMY2EP, BMS1P3, AC010642.2, PPP1R2P1, RP11-690I21.3, RP11-69H7.2, UOX, NIPA2P1, IFNWP19, CYP4F23P,
ATXN3L, RP5-1059H15.1, CPLX3, AC130709.1, NBPF4, CD99P1, RP11-697N18.3, RP13-210D15.9, OOSP1, XX-FW81066F1.2, RP11-481L19.3, ANTXRL, SULT1A3, MYH1, CTXN2, OR10Y1P, AC027682.1, RPL23AP1, CDRT15, RP11-64D22.5, LRRC77P, HSFY2, RP11-474N8.9, OR8B1P, ENPP7P2,
SERPINA15P, RP11-343C2.9, ZBTB32, RP11-481L19.2, OR5BT1P, ST3GAL1P1, PTMAP4, NBPF6, SNX18P26, RP11-505K9.4, AC090958.5, TRGV4, RPS21P4, RP11-741G21.1, NBPF7P, RP11-141C7.2, PFN1P9, RP11-83J16.3, TRBV11-1, RP11-23J9.7, UBE2L2, FAM187B2P, CTC-250P20.2, C5orf67, FADS2B,
RP11-756A22.7, UBE2L4, PRSS51, RP11-100G15.12, AP005242.1, CCDC179, FAM25A, BMS1P21, CTD-2313N18.7, RP11-495P10.10, RP11-529I21.2, RP11-1223D19.2, RP11-536C10.20, GOLGA8M, RP11-550I24.3, PFN1P4, RP11-77K12.5, LILRP2, FAM74A3, RP11-508N22.9, SMURF2P1, IL36RN, MYADML2, AC073464.7, RP11-55J15.2,
RP11-369J21.13, RP11-12A20.11, ESRRAP2, MALL, PARP4P3, RP3-465N24.5, NLRP3P1, BMS1P2, MT1CP, HMGN2P20, TRGV5, RP1-172N19.1, AC007283.4, RP11-433C9.3, LY6L, SLC6A21P, RP11-236F9.2, CTC-295J13.3, ZBTB45P1, HCG22, ALPP, OR5BA1P, FAM238A, RP5-875O13.7, OR2A1,
GLUD1P6, RRN3P2, SEC16B, AC114737.3, SLC25A24P2, PCBP2P1, FAM25G, RPL23AP18, RP11-402G3.5, BTG1P1, PHB1P8, RP11-58C22.1, FBP2, PAGE5, RPSAP41, NME2P1, XXBAC-BPG181B23.6, PPP1R2, HNRNPA1P7, RP4-614O4.11, RBBP4P2, FAM27B, RP11-848G14.2, CTD-2134P3.2, STRIP1,
RP11-453E17.3, RP11-392E22.5, AC005779.2, RP11-368M16.7, ABCB1, ACSM4, PTCHD3P1, XKR7, SMIM35, FMO2, KCNJ10, RP11-478C6.2, AC213203.1, RP11-206L10.8, AF213884.1, OR2A42, PPP2R2D, NUP210P3, PFN1P6, PARGP1, AC093724.2, SVIL2P, BP-2189O9.2, AC243587.1, HMGN2P5,
RP11-72I2.1, RP11-454P7.3, ACTN3, MED28P7, RP11-214K3.25, RP11-495P10.9, CEP164P1, HNRNPA1P17, RP11-576N17.3, TRBV11-3, SIGLEC6, OR8T1P, AC055876.1, MRPL35P2, RP11-23J9.3, OR52H2P, RP5-875O13.6, FOXD3, RP3-511B24.5, PFN1P10, RP11-250H24.2, SNX18P2, TRGV2, CYP4F25P, OR2U1P,
HNRNPA1P62, ZP3RP, RPL7P60, RP11-193F5.4, GS1-259H13.13, HNRNPA1P9, RP11-212P7.1, HMGN2P27, RP11-702H23.2, RP11-574E24.3, RPL23AP51, RPS9P1, RP11-98L12.2, STPG4, LMAN1L, DEFB131A, CTC-479C5.6, HNRNPA1P33, MGAM2, DCP1A, KRTAP5-2, CRHBP, NBPF22P, AF011889.5, RP13-210D15.4,
RPL12P14, CALR4P, AGAP13P, FIGNL2, RPL23AP11, RP11-15B24.5, SPDYE18, FAM91A3P, DEFB109A, CYP4A26P, CHRNB2, SUGT1P1, RP11-12A20.13, LDHAL6B, HMGN2P35, SMIM2, RP11-40F6.1, UBE2Q2P6, RP11-723O4.3, TLX1, IDSP1, TMEM238L, PDXDC1, MYH2, AP003419.11
